# nucleosomal DNA binding

Organism: Rattus norvegicus
Source: Gene Ontology annotations
Aspect: molecular function
Evidence codes: IBA biological aspect of ancestor; IEA electronic annotation; ISO sequence orthology; ISS sequence or structural similarity

Binding to the DNA portion of a nucleosome.

Genes annotated directly (5):
- Vrk1 (VRK serine/threonine kinase 1): enables, IEA; ISO
- Rcc1 (regulator of chromosome condensation 1): enables, IEA; ISO
- Macroh2a1 (macroH2A.1 histone): enables, IEA; ISO
- Hmga2 (high mobility group AT-hook 2): enables, ISS; IEA; ISO
- H1f8 (H1.8 linker histone): enables, ISS; IBA; ISO

Genes annotated directly: enables, IBA (10):
H1f6, Hils1, H1f1, H1f7, H4f3, H1f4, H1f10, H1f5, H1f0, H1f2

Genes annotated directly: enables, IEA (13):
- Hmgn2l2 (high mobility group nucleosomal binding domain 2 like 2)
- Hmgn5b (high mobility group nucleosome binding domain 5B)
- Hmgn5 (high mobility group nucleosome binding domain 5)
- AABR07053402.1
- Hmgn1 (high mobility group nucleosome binding domain 1)
- Hmgn2 (high mobility group nucleosomal binding domain 2)
- Hmgn1l1 (high mobility group nucleosomal binding domain 1 like 1)
- Hmgn2l3 (high mobility group nucleosomal binding domain 2 like 3)
- LOC120093100 (non-histone chromosomal protein HMG-14-like)
- LOC120093784 (non-histone chromosomal protein HMG-14-like)
- LOC102549131 (non-histone chromosomal protein HMG-17-like)
- LOC134482080 (uncharacterized protein DDB_G0290685-like)
- Hmgn3 (high mobility group nucleosomal binding domain 3)

Genes annotated directly: enables, ISO (4):
- H2az1 (H2A.Z variant histone 1)
- H3f3a (H3.3 histone A)
- H3f3b (H3.3 histone B)
- H3f3l1 (H3.3 histone like 1)

Identifier: GO:0031492
Parent terms: is a chromatin DNA binding; is a nucleosome binding
